Expressionless Face
Homo sapiens, Harmonizome dataset DisGeNET Gene-Phenotype Associations

Link: https://www.disgenet.org/browser/0/1/0/C0813217
Set type: phenotype
Association: gene-phenotype associations curated from genetic association studies
Measurement: genetic association by data aggregation from genome-wide association and other genetic association studies

Genes (31):
- ATP13A2 (ATPase cation transporting 13A2)
- ATP1A3 (ATPase Na+/K+ transporting subunit alpha 3)
- ATP6AP2 (ATPase H+ transporting accessory protein 2)
- CC2D1A (coiled-coil and C2 domain containing 1A)
- DNAJC13 (DnaJ heat shock protein family (Hsp40) member C13)
- DNAJC6 (DnaJ heat shock protein family (Hsp40) member C6)
- EIF4G1 (eukaryotic translation initiation factor 4 gamma 1)
- FBXO7 (F-box protein 7)
- FTL (ferritin light chain)
- GBA1 (glucosylceramidase beta 1)
- GIGYF2 (GRB10 interacting GYF protein 2)
- KCNK9 (potassium two pore domain channel subfamily K member 9)
- LRRK2 (leucine rich repeat kinase 2)
- PLA2G6 (phospholipase A2 group VI)
- PLAA (phospholipase A2 activating protein)
- PODXL (podocalyxin like)
- POLG (DNA polymerase gamma, catalytic subunit)
- POLG2 (DNA polymerase gamma 2, accessory subunit)
- RRM2B (ribonucleotide reductase regulatory TP53 inducible subunit M2B)
- SLC18A2 (solute carrier family 18 member A2)
- SLC25A4 (solute carrier family 25 member 4)
- SLC30A10 (solute carrier family 30 member 10)
- SLC39A14 (solute carrier family 39 member 14)
- SLC6A3 (solute carrier family 6 member 3)
- SNCA (synuclein alpha)
- SPR (sepiapterin reductase)
- SYNJ1 (synaptojanin 1)
- TECPR2 (tectonin beta-propeller repeat containing 2)
- TWNK (twinkle mtDNA helicase)
- TXNL4A (thioredoxin like 4A)
- VPS35 (VPS35 retromer complex component)
